ATF1 (activating transcription factor 1)
Homo sapiens, ChEA3 tissue library, muscle

Content: genes co-expressed with the factor in samples of this tissue

Co-expressed genes (300):
EBAG9, CUL2, MTERF3, NT5C3A, CCDC43, DDO, UBE2D1, STRADB, SLC25A46, CEP20, CDC37L1, SUCLG2, RWDD2B, OXR1, TCAIM, ZNF25, LSMEM1, TRMT1L, CAB39, COQ2, BMI1, NAA30, TAPT1, SUCLA2, PPP6C,
RWDD4, ABRAXAS2, CNBP, YIPF7, SLAIN2, RAB10, NEDD1, LTAP1, NIPSNAP2, POPDC3, PDHX, ZNF41, RCHY1, GTF3A, ISCA1, ACADM, CUL3, AKAP7, PRKRA, NAA50, GNPAT, GRSF1, PKIA, NIPSNAP3B, HIBADH,
ANKRD46, SPRYD7, KPNA3, NUDT12, KCMF1, FAM220A, COPS4, ETFRF1, SMCO1, CUTC, LYSMD2, NKIRAS1, PHYH, TMEM233, EPM2A, FBXL17, FASTKD5, RMP64, BTBD1, PPP3CB, FUNDC2, MRPS35, FKBP3, C11orf71, KAT2B,
CBLL1, ACBD5, URI1, LRRC39, ACAT1, PPID, GUF1, FBXO45, PPM1B, RNF128, OSBPL1A, EIF4E3, FBXO3, XTBD1, SETD3, HJV, FAM47E-STBD1, ATP23, WWP1, TXNL1, COQ3, VDAC3, RNF146, DDX59, ENSA,
ASNSD1, AKTIP, SDHD, TM6SF1, CHCHD3, SGCG, UBE2G1, CUL4A, MRPL35, COQ7, NDUFA5, POLB, GKAP1, FDX1, FXR1, ZFP91, UBE2B, SIX1, MTRR, DUSP13B, CFL2, STAU2, TRMT13, PLEKHF2, ACYP2,
VEZF1, USP38, CAPZA2, PLAAT1, UCHL5, FECH, HCCS, HSF2, SLC25A30, GIN1, KCNS3, SCRN3, PEX12, ZNF658B, CDNF, GPN3, ATPAF1, WBP4, CHCHD4, UTP11, SRRD, SDHB, CLIC5, RDH14, PCMT1,
DUSP28, E2F6, MTRF1, GFM1, AGL, RPUSD4, MRPS27, ANKRD40, EIF3J, ZBTB6, DCAF6, CUL5, MB, NXPE3, UBE2D4, TMOD4, PTER, MRPL16, SLC25A12, HSDL2, ASB8, CLYBL, COA8, CD38, MYOZ3,
MYOZ1, ENPP4, KBTBD4, PPTC7, UQCRFS1, HBS1L, PRKAB2, TMEM38A, PDCD2L, DHRS7C, PPP1R3C, SNAPIN, COQ10A, POLR2M, ANXA7, FYTTD1, KRR1, DLD, ETFDH, NARS2, TMLHE, HOXC9, RBM18, NDUFAF1, BOLL,
ENO3, QRSL1, MRPL1, ZBTB18, IMPA2, RTN4IP1, ZNF181, MPC2, DNAJC21, RP11-320L11.2, RP11-451G4.2, COX10, PHKA1, PGM1, GID4, MRPL58, MTM1, CMBL, PHKB, COPS5, CLPX, TMEM38B, PHTF2, LMBRD1, SMIM20,
TSPAN7, HOXA10, SLN, WDR47, NMRK1, AGMAT, MRPS10, RPL3L, AK3, PRKAG1, RABL3, LYRM7, CASQ1, ST3GAL3, NRDC, HADH, MSS51, NDUFAF6, ASB12, RP11-178C3.1, SBDS, OSBPL11, DNAJB6, SYPL1, BTBD6,
DTWD2, MYL1, MPC1, MRPS18B, PITHD1, DDX1, MKKS, ZMYND12, PEBP4, DPP8, CACNA2D3, PSTPIP2, UBE2QL1, UFSP2, MIMS1, HEBP2, WI2-1896O14.1, METAP1D, LRRC20, ALKBH8, OGFOD1, RABEP1, KAT14, LIAS, VGLL2,
BIVM, NMNAT3, FBXO34, ST6GALNAC2, ALDH5A1, AIMP2, APPL1, DIS3L, ZNF252P, AKAP19, COBL, MYOT, DDIT4L, EMC4, CKM, DUSP29, RAF1, PEX11A, GOT2, GPD1L, SAMM50, ANKRD23, ASB15, LMOD3, MAIP1
